# Congenital adrenal hyperplasia due to 11-Beta-hydroxylase deficiency

Organism: Homo sapiens
Source: DisGeNET, all sources
Class: Disease or Syndrome

Score 0.3 or more (1):
CYP11B1

Score 0.1 to 0.3 (1):
- GML (glycosylphosphatidylinositol anchored molecule like)

Score below 0.1, mostly text-mined (9):
CYP11B2 CYP2B6 CYP21A2 POMC REN TXNRD1 HSD17B6 PPIG LOC110673971

UMLS: C0268292
